Microangiopathy, Diabetic
Homo sapiens, DisGeNET, curated associations

UMLS: C0025945
Class: Disease or Syndrome

Associated genes (16):
- AGER (advanced glycosylation end-product specific receptor): score 0.32; CTD; 1 papers
- MTHFR (methylenetetrahydrofolate reductase): score 0.32; CTD; 1 papers
- NOS3 (nitric oxide synthase 3): score 0.31; CTD; 1 papers
- ADCY3 (adenylate cyclase 3): score 0.30; CTD; 1 papers
- ADCY8 (adenylate cyclase 8): score 0.30; CTD; 1 papers
- ALB (albumin): score 0.30; CTD; 1 papers
- FASLG (Fas ligand): score 0.30; CTD; 1 papers
- ASS1 (argininosuccinate synthase 1): score 0.30; CTD; 1 papers
- CASP3 (caspase 3): score 0.30; CTD; 1 papers
- CREM (cAMP responsive element modulator): score 0.30; CTD; 1 papers
- HMOX1 (heme oxygenase 1): score 0.30; CTD; 1 papers
- HP (haptoglobin): score 0.30; CTD; 1 papers
- SERPINF1 (serpin family F member 1): score 0.30; CTD; 1 papers
- RELA (RELA proto-oncogene, NF-kB subunit): score 0.30; CTD; 1 papers
- THBS1 (thrombospondin 1): score 0.30; CTD; 1 papers
- THBS2 (thrombospondin 2): score 0.30; CTD; 1 papers
